Gene list: progressive muscle weakness
Species: Homo sapiens
Database: Harmonizome dataset HPO Gene-Disease Associations
Link: http://compbio.charite.de/hpoweb/showterm?id=HP:0003323
Set type: phenotype
Association: gene-phenotype associations by mapping disease genes to disease phenotypes
Measurement: association by data aggregation

Genes (11):
- PUS1 (pseudouridine synthase 1)
- TWNK (twinkle mtDNA helicase)
- POLG2 (DNA polymerase gamma 2, accessory subunit)
- TNNT1 (troponin T1, slow skeletal type)
- LDB3 (LIM domain binding 3)
- POLG (DNA polymerase gamma, catalytic subunit)
- VAPB (VAMP associated protein B and C)
- PRPS1 (phosphoribosyl pyrophosphate synthetase 1)
- YARS2 (tyrosyl-tRNA synthetase 2)
- SIL1 (SIL1 nucleotide exchange factor)
- COQ2 (coenzyme Q2, polyprenyltransferase)
